# pyridoxine 4-dehydrogenase (NADP+) activity

Organism: Candida dubliniensis CD36
Source: Gene Ontology annotations
Aspect: molecular function
Evidence codes: IEA electronic annotation

Catalysis of the reaction: NADP+ + pyridoxine = H+ + NADPH + pyridoxal.

Genes annotated directly (1):
- CD36_34520 (pyridoxine 4-dehydrogenase): enables, IEA

Identifier: GO:0050236
Synonyms: pyridoxine:NADP 4-dehydrogenase activity
Parent terms: is a alcohol dehydrogenase (NADP+) activity
